Organism: Mus musculus (genes given as human orthologs)
Source: Harmonizome dataset MPO Gene-Phenotype Associations
Set type: phenotype
Association: gene-phenotype associations from phenotyping studies of knockout mice
Measurement: association by various assays depending on phenotype

Genes (29):
SPP1, NOS3, MB, MAS1, MUS81, KLF3, PTGER3, ERBB4, AGT, TNS1, COL2A1, CITED2, NOS1, CYBB, ENTPD1, ADORA3, SLC14A2, NPAS2, TRPV1, LOX, AGTR2, NT5E, ACTA2, APOE, TIMP4,
RGS4, TXNRD2, PTGS1, DCBLD2

Gene set: abnormal blood flow velocity
any anomaly in the rate of flow of the blood through vessels (Mammalian Phenotype Ontology, MP_0000233)
Link: http://www.informatics.jax.org/searches/Phat.cgi?id=MP:0000233
